GO0046939 nucleotide phosphorylation
Mus musculus, miEAA, miRWalk GO mature

microRNAs (8):
- mmu-miR-15a-5p
- mmu-miR-181a-5p
- mmu-miR-181b-5p
- mmu-miR-190a-5p
- mmu-miR-223-3p
- mmu-miR-30a-5p
- mmu-miR-7b-5p
- mmu-miR-9-5p
